Organism: Rattus norvegicus
Source: Gene Ontology annotations
Aspect: molecular function
Evidence codes: IBA biological aspect of ancestor; IEA electronic annotation; ISO sequence orthology; ISS sequence or structural similarity

Genes annotated directly (2):
- Chst3 (carbohydrate sulfotransferase 3): enables, IEA; ISS; IBA; ISO
- Chst7 (carbohydrate sulfotransferase 7): enables, IEA; IBA; ISO

GO term: chondroitin 6-sulfotransferase activity
Catalysis of the reaction: 3'-phosphoadenosine 5'-phosphosulfate + chondroitin = adenosine 3',5'-bisphosphate + chondroitin 6'-sulfate.
Identifier: GO:0008459
Synonyms: chondroitin 6-sulphotransferase activity
Parent terms: is a chondroitin sulfotransferase activity
